# synaptic vesicle endocytosis

Organism: Homo sapiens
Source: miEAA, miRPathDB GO Biological process mature

microRNAs (2):
hsa-miR-145-5p, hsa-miR-4260
